intestinal hypoperistalsis
Mus musculus, Mouse Genome Informatics, Mammalian Phenotype annotations of single-gene genotypes

reduced intestinal movement characterized by waves of alternate circular contraction and relaxation of the muscular walls of the bowel that move bowel contents forward

Identifier: MP:0003290
Synonyms: hypanakinesia
Parent terms: is a abnormal intestinal peristalsis

Genes whose perturbation gives this phenotype (12):
- Dlx2 (distal-less homeobox 2): Dlx2<tm1Jlr>/Dlx2<tm1Jlr> PMID:7590232
- Gdnf (glial cell line derived neurotrophic factor): Gdnf<tm1Rosl>/Gdnf<+> PMID:12668632; Gdnf<tm1Lmgd>/Gdnf<tm1Lmgd> PMID:8657307; Gdnf<tm1Lmgd>/Gdnf<+> PMID:11774071
- Gfra1 (glial cell line derived neurotrophic factor family receptor alpha 1): Gfra1<tm1Jmi>/Gfra1<+> PMID:12668632
- Gfra2 (glial cell line derived neurotrophic factor family receptor alpha 2): Gfra2<tm1Msa>/Gfra2<tm1Msa> PMID:12952919
- Gucy1b1 (guanylate cyclase 1, soluble, beta 1): Gucy1b1<tm1.1Frb>/Gucy1b1<tm1.1Frb> PMID:17452643
- Myh11 (myosin, heavy polypeptide 11, smooth muscle): Myh11<tm1Bdr>/Myh11<tm1Bdr> PMID:10854329
- Nrtn (neurturin): Nrtn<tm1Jmi>/Nrtn<tm1Jmi> PMID:12668632
- Ntsr1 (neurotensin receptor 1): Ntsr1<tm2Dgen>/Ntsr1<tm2Dgen> PMID:11752130; Ntsr1<tm2Dgen>/Ntsr1<+> PMID:11752130
- Ret (ret proto-oncogene): Ret<tm1Cos>/Ret<tm1Cos> PMID:7595168; Ret<tm1Cos>/Ret<+> PMID:12668632
- Slc6a4 (solute carrier family 6 (neurotransmitter transporter, serotonin), member 4): Slc6a4<tm2.1Rbl>/Slc6a4<tm2.1Rbl> PMID:27111230
- Smtn (smoothelin): Smtn<tm1Gve>/Smtn<tm1Gve> PMID:16285958
- tlss: tlss/tlss
